Organism: Drosophila melanogaster
Source: Alliance of Genome Resources disease annotations
Evidence codes: IEA electronic annotation

Associated genes (1):
- Girdin (girdin): implicated via orthology, IEA based on CCDC88C (Hsa)

Disease: spinocerebellar ataxia 40
An autosomal dominant cerebellar ataxia that is characterized by progressive gait abnormalities, dysarthria, tremor and hyporeflexia, has material basis in mutation in the CCDC88C gene.
Identifier: DOID:0050986
Synonyms: SCA40; spinocerebellar ataxia type 40
Parent terms: is a autosomal dominant cerebellar ataxia
